Organism: Homo sapiens
Source: miEAA, miRTarBase mature

microRNAs (5):
- hsa-miR-382-5p
- hsa-miR-4688
- hsa-miR-4775
- hsa-miR-6743-5p
- hsa-miR-6798-5p

microRNA set: SYT13
